# Mafa (MAF bZIP transcription factor A)

Organism: Mus musculus
Source: ChIP-Atlas target genes
Method: ChIP-seq peaks within 5 kb of the transcription start site, averaged over public experiments; at most 1,000 genes are listed

Genes ranked by mean peak score (1000):
Tcstv3, Xrcc1, Pinlyp, Rpl36al, Mgat2, Or6c213, Scaper, Lypla1, Mettl14, Cbr3, Ap3s2, Ctnna3, Ilf2, Prdm14, Kcnn1, Trim41, Onecut3, Cbx4, Abhd6, Kpna1, H4c8, H3c8, H2ac10, H2-M5, Gata4,
Zkscan14, Mynn, Actrt3, Stap2, Mpnd, Il31ra, Znhit1, Plod3, Lrrd1, Tro, Rnase4, Ang, Etv3l, Or5k16, Polr3e, Ssty2, Gm21242, Or52e3, Wiz, Tas2r134, Rlbp1, Fanci, Fbxw7, Itgb5, Slc12a9,
Fmc1, Aip, Agbl5, Dlg4, Sufu, Dpysl3, Actr1a, Guca1a, Naa15, Crebzf, Ftsj1, Lrrc8e, Stat4, Ndufs7, Plk1, Rpl24, Dbn1, Tssk6, Sox5, Ndufa13, Rbx1, Rttn, Plxdc1, Awat2, Creb3l3,
Zmym4, Abca12, Grap, Fnbp1, Tmem33, Klrb1b, Plekhg1, Osbpl1a, Mtres1, Limch1, Slc38a5, Dstyk, Hrob, Sspn, Cdc23, Gsta2, Sacm1l, Morc2a, Acp6, Mcl1, Csrnp2, Zfp184, Kcne2, Trim29, Or5p58,
Tnfsf8, Shroom3, Wwox, Cflar, Bbs2, Cyp4x1, Tmigd1, Defb48, Ubtf, Unc45b, Nle1, Zrsr2-ps1, Commd1, Lasp1, Knl1, Lyplal1, Akirin2, Nwd2, Jpt1, Exo5, Cav2, 9530068E07Rik, Zfp263, Gtf2a2, Rps29,
Ggps1, Arid4b, Slc26a4, Or2a51, Slc41a3, Myh2, Fus, Zfp563, Hdlbp, Havcr1, Fbxo31, Cfap126, Akap8l, Gapvd1, Zfp217, Ugt1a8, Zbtb47, Mdm4, Sema4f, Hes7, Rps26, Grm7, Fam227b, Dtwd1, Cables1,
Akap14, Or52d1, Eml2, Zfp811, Pbk, Prss29, Htra4, Hltf, Rbm4, Tmt1a, Dchs2, Trib3, Xpnpep3, St13, Flywch2, Cdrt4, Ggnbp2, Ppp6r3, Pak3, Lilrb4b, Pnma1, Kif7, Gucy1a2, Gm4787, D5Ertd579e,
Zfp251, Whr1, Or10aa1, Or4f53, Layn, Dxo, Utp11, Grip1, Fhl3, Fam168a, Hjv, Gm20806, Calm2, 4930453N24Rik, Rnf180, Ikbkb, Cd44, Arhgap21, Mycl, Bgn, Tango2, Dgki, Arvcf, Actb, Zfp692,
Sp7, Slfn10, Vps8, Acer1, Slc10a5, Rnf13, Mllt11, Dnajc8, Cdc42se1, Atp5if1, Plekhm3, Kif15, Commd8, A930007A09Rik, 1110059G10Rik, Thap11, Edrf1, Cts6, Cenpt, Ccn4, Gskip, Atg2b, Kdm4c, Prss47, Or8b8,
Wbp4, Elf1, H4f16, H2aj, Park7, Syce3, Chn2, Ptpn6, Rtn3, Mrpl42, Gpr141, Ier5, Stk3, Krt28, Coa7, Nemf, Fah, Zfp598, Atxn7l3b, Sephs1, Rmi2, Gm6619, Gm21943, Gm21330, Trim40,
Or10ak14, Plag1, H4c2, H4c1, H3c1, H1f1, Tbx4, Nfyc, Zfp267, Omp, Chst5, Cxcl5, Itih5, Aurkb, Trim7, Or5p80, H2bw2, Cplx4, Tyw1, Sbds, Ascl4, Klf4, Cpt2, Trp53bp2, Rrad,
Hikeshi, Cdh16, Vmn2r102, Naa11, Ism2, Ccn3, Rsph14, Rab36, G0s2, 1700016H13Rik, Prss33, H60c, Elob, Vcam1, Hs3st6, Fam89a, Ppp6r2, Gnl2, Spef1l, Bmyc, Vmn2r101, Thap2, Npm3, Nme1, Map2k6,
Capn8, Vgll2, Smim40, Or14c39, Nup50, Daxx, Adck5, Or52d3, Rbl2, Dtx3, Arhgef25, Gper1, Rab35, Kcna6, Tpcn2, P2ry4, Lgi1, Dock10, Zfp61, Rps9, Gdap1l1, Fam53b, Cacnb2, Smtnl2, Hsd17b10,
Nfia, Sumo1, Nemp1, BC107364, Greb1, Fbxo30, Tnfsf9, Elf2, Ckap2, Top2b, Pgd, Itgb6, Cyth4, Saxo2, Efl1, Adcy7, Sult2a7, Prkcb, Slc25a24, S1pr3, Gkap1, Fgl2, Ehd4, Chn1, 9030624G23Rik,
Vwa1, Mael, Lix1, Herc4, Cela1, Ablim1, Snd1, Itgb3bp, Hunk, G3bp2, Efcab7, Mix23, Shisal1, Lrrc10, Cand1, Anxa7, AI987944, Defb42, Crybg3, AU018091, Otud6a, H3c15, H3c14, H2ac19, H2ac18,
Gm12250, Calu, Btn1a1, Naa50, Esr1, Spdye4a, Or4l15, H2-Q4, Gja4, Tdpoz3, Psapl1, Jade3, Fgf22, Ntmt1, Mfn1, Gc, Epb41, Ankar, Or6f2, Efcab9, Dmrtb1, Hsph1, Sirpb1c, Or52a20, Elovl5,
Hrk, Wdr20, Igf2bp3, Srsf4, Rasip1, Pnp, Izumo1, Dclre1c, Lage3, Imp4, Gpatch1, Ergic1, Vma22, Zfp148, Tmprss12, Hip1, Tmem265, 2210016L21Rik, Zfp607a, Tob1, Or10x4, Mideas, Map7, Cyp2t4, Adam5,
Taf12, Sorbs1, Rgs18, Kap, Traf3ip2, Tmbim6, Pnp2, Pcbp1, Lrp1, Asb2, Trp73, Prr13, P4ha3, Exosc2, Cthrc1, Plcg2, Gsx2, Shisal2b, Pik3r4, Palld, Copz1, Psip1, Aloxe3, Zeb2, Ttll13,
Septin9, Ranbp3l, Nrg2, Kcnj6, Or6b1, Mbd2, Zscan25, Wwc2, Wdr27, Thbs3, Slitrk5, Mtx1, Hsd11b1, Hmx2, Alox5ap, Aifm1, 1600012H06Rik, Vta1, Terf2, Sirt4, Or9g4b, Macroh2a2, Rnaseh2b, Ibsp, Tmprss11e,
Pirb, Npy5r, Itgam, Zfp213, Efna5, Azin1, Zfp275, Mcc, Nhsl3, Cracdl, Zmynd8, Zfp7, Trrap, Frmd4a, Pecam1, Gpbp1, Vmn1r213, Tle4, Sly, Pygl, Ptp4a3, Pde7a, Ndufaf7, Mt4, Il4,
Gmfg, Gm20931, Fam167a, Cebpz, Catip, Anapc15, Runx3, Plppr2, Kansl1, Atp6v0d2, Tln2, Mfsd2a, Ints8, Ift46, Gcm2, Esp18, Lpcat1, Ddx3x, Gckr, Washc5, Ubn1, Nsmce2, Lima1, H3c13, H2bc18,
Glyr1, Ubash3a, Tmc5, Them7, Rad18, Ppp1ccb, Ppp1cc, Calcb, Tmem252, Rftn2, Or51a10, Nyx, Ncam1, Sema4a, Speer4a2, Zc3h3, Vgll4, Or2g25, Il1b, Gtf3c3, Bicdl2, Zbtb12, Usp37, Tial1, Plcd4,
Hoxa4, Arg1, Alx4, Acvr1b, Abcb1b, Rbms2, Proca1, Gnaq, Zfp260, Tagln2, Rab3ip, Pik3c2g, Jag1, Dsc3, Cltc, Cct2, Zap70, Slfn4, Rrn3, Ciz1, Carm1, Adcy9, Rinl, Rimbp3, Afp,
Borcs6, Zfp667, Whrn, Tsc22d2, Tlr3, Tex13b, Tet1, Slc39a4, Rin2, Or4a67, Nrg1, Notch4, Mgmt, Megf6, Ly86, Iffo2, Gm21394, Gm20854, Capn3, Blnk, Adamts3, Kdm3a, Mmp25, Coa3, Cntd1,
Adrm1, Adora2b, Zfp516, Npbwr1, Hsd3b7, Hsd17b11, Ct45a, Gm15881, Tpte, Nfxl1, Map4k4, Gm7972, Zfp977, Vmn1r212, Ttc33, Slc16a5, Ncor1, Fxn, Edil3, Dlgap1, Asb12, 5031410I06Rik, Or4k15c, Nek9, Ldhc,
Hhex, Gbp10, 9430015G10Rik, Tmem9, Kbtbd3, Gal3st2c, Ccna2, Aasdhppt, 1700020L24Rik, Tubb4b, Otub2, Tyk2, Slc2a9, Scgb2b3, Rtkn, Rgr, Zbtb18, Tfap2a, Puf60, Carns1, Nr1h5, Cttnbp2nl, Or4a81, Ct55, Trim32,
Tle6, Tbc1d2b, Spart, Ppp2cb, Plxnd1, Pip5kl1, Pcyox1, Npas1, Mup9, Krt25, Ikbke, Gtpbp8, Gpx8, Gm21302, Gm20852, Flrt2, Cacng4, 2300002M23Rik, Zfp608, Trim30a, Tpm2, Rnf122, Misp3, Lmo3, Fut8,
Ccdc60, Ahi1, Abr, Pex39, Ssh1, Gm38510, Samd4, Nr5a2, Ndufaf1, Mybbp1a, Kng1, H3f3c, Ggt6, Rpl38, Mctp1, Hcar1, Eed, Syncrip, Mapk10, Elf5, Fam24b, Bptf, Wdr43, Thbs4, Pml,
Haspin, H4c17, H2bc24, H2bc23, H2ac24, H2ac23, Cspg5, Cpm, Tnn, Rapgefl1, Pla2g3, Mrps33, Mei1, Hbb-bt, Hbb-b2, Def8, Brinp1, Ube2a, Smchd1, Slc5a8, Oxld1, Msto1, Krtap5-25, Ccdc137, Zic4,
Zic1, Esrp1, Sbk2, Ostf1, Nmrk1, Ilrun, Etl4, Cald1, Tafa5, Slc35b3, Chkb, Zfp352, Wwp1, Ubn2, Cgn, Ppfia2, Lmnb1, Lgi4, Krit1, Fxyd7, Fxyd1, Dcaf5, Auts2, Ankib1, Spin1,
Rangap1, Ldb1, Gm7592, Dytn, C1qtnf2, Aven, Adck1, Zfp820, Zfp101, Utp23, Tlcd1, Tex9, Tapbpl, Sprr1a, Slc6a5, Slc25a12, Sema4d, Rnps1, Rnf146, Ripk4, Rimklb, Rab25, Ptpn13, Prph2, Pdzd9,
Nt5dc2, Nek8, Myrfl, Ivl, Igf2, Ifne, Hmga1b, Hmga1, H1f10, Gpx6, Gm20826, Gcnt2, Gcgr, Fstl4, Fam3c, Dcpp1, Cnot1, Cd1d1, Btg1b, Bpifa2, Atp6v1e2, Apol8, Api5, Adamts8, Adamts19,
4921524J17Rik, Trnp1, Tent5c, Lrrc2, Frrs1, Fbxl3, Ciita, Atad5, Trem3, Tmub2, Tmem231, T2, Stbd1, Serpinf1, Rpl22l1, Reep5, Nampt, Mettl4, Lmod2, Irx2, Gmppa, Gabarapl2, Fcgr3, Dusp21, Calr3,
1700030K09Rik, Slx4ip, Pde9a, Npy6r, Krtap3-2, Cd274, Alg9, Aldoa, Jarid2, Dnajb4, Cuedc2, Tmem175, Kdg4, Kcnn2, Gak, Cstdc4, C8b, Tvp23b, Tra2b, Smim14, Prss51, Npr3, Lta4h, Brpf1, Trim56,
Or2h2c, Myl6b, Myl6, Ky, Grid2ip, Fam81a, Evc2, Evc, Add3, Bltp1, Kcmf1, Zp1, Smarcd2, Rcan2, Pdcl, Or14j8, Or5t17, Nop58, Abcc2, Nfkbiz, Ndufc1, Crp, Zfp936, Gm14325, Acap1,
Akap19, Sim2, Or11h4, Eif2s2, Mup16, Or8k25, Hmox2, Fabp6, Cse1l, Agpat5, Zar1, Ube2d2b, Tmem94, Tecpr1, Tbxa2r, Stx11, Sorcs3, Prkag1, Pdgfra, Olig1, Or10d4, Or52k2, Or9m2, Ocrl, Nudcd2,
Nt5c2, Nme6, Nfe2, Mboat1, Lyrm9, Lamp1, Klk12, Ihh, Hpgds, Hmmr, Gulp1, Fstl5, Evl, Efna3, Dusp29, Dlx6, Dgat1, Depdc1a, Cyp19a1, Camta1, Arhgef3, Ankrd6, Ank1, Acsl1, 4930579F01Rik,
Tor1b, Sohlh1, Pomp, Ifi27l2a, Gip, Odad1, Ttc6, Tmem50a, Taf11, Rnf113a2, Lsm11, Ern2, Atad1, Anks1, 4930519L02Rik, Synj2, Ufl1, Syt3, Ppp1r2, Mis18a, Haus7, H4c4, H2bc6, Galnt2, Tirap,
Raver2, Gtf2a1l, Gnb1l, Clrn3, Apba2, Zfp36l1, Map10, Sh2b3, Sfmbt1, Qsox1, Or2ag1b, Myh14, Ddx6, Cwc22, Crebl2, Nme7, Ikzf4, Frmpd3, Ffar4, Blzf1, Ambra1, Vdr, Mrgpra6, Hsf3, Heph,
Ankdd1b, 4930447C04Rik, 2610524H06Rik, Or51q1, Gins1, Dcaf10, Tnrc18, Syf2, Rsrp1, H3c6, Eif4ebp2, Stat3, Rapgef1, Ifna7, Hlx, Dhx15, Brox, B230219D22Rik, Avl9, Aida, Sstr2, Slc25a16, Rbpj, Lmna, Adpgk
